Organism: Rattus norvegicus
Source: Gene Ontology annotations
Aspect: biological process
Evidence codes: IEA electronic annotation; IMP mutant phenotype; ISO sequence orthology

Genes annotated directly (1):
- Pax6 (paired box 6): involved in, IMP PMID:20592023; IEA; ISO

GO term: pancreatic A cell development
The process whose specific outcome is the progression of a pancreatic A cell over time, from its formation to the mature structure. A pancreatic A cell is a cell in the pancreas that secretes glucagon.
Identifier: GO:0003322
Synonyms: pancreatic alpha cell development
Parent terms: is a epithelial cell development; part of pancreatic A cell differentiation
